# congenital disorder of glycosylation type IIb

Organism: Caenorhabditis elegans
Source: Alliance of Genome Resources disease annotations
Evidence codes: IEA electronic annotation

A congenital disorder of glycosylation type II that has material basis in an autosomal recessive mutation of the MOGS gene on chromosome 2p13.1.

Associated genes (1):
- mogs-1 (Mannosyl-oligosaccharide glucosidase): implicated via orthology, IEA based on CWH41 (Sce), MOGS (Hsa)

Identifier: DOID:0070254
Synonyms: CDG2B; CDG IIB; CDGIIB; congenital disorder of glycosylation type 2B; glucosidase I deficiency; MOGS-CONGENITAL DISORDER OF GLYCOSYLATION
Parent terms: is a congenital disorder of glycosylation type II; is a autosomal recessive disease
